Organism: Homo sapiens
Source: miEAA, miRTarBase mature

microRNAs (4):
- hsa-miR-615-3p
- hsa-miR-192-5p
- hsa-let-7e-5p
- hsa-miR-215-5p

microRNA set: TBC1D31
